TRPS1 (transcriptional repressor GATA binding 1)
Homo sapiens, ChEA3, Enrichr query co-occurrence library

Content: the 300 genes that most often appear with the factor in gene lists submitted for enrichment analysis

Co-occurring genes (298):
NCOA3, PXDN, NFIB, DLEC1, DDR2, ZEB2, LRIG1, NFIA, TCF7L2, ABCA1, FN1, AURKB, VCAN, ARID5B, THBS1, EGR1, AHNAK, ALCAM, BHLHE40, TNS3, HOOK2, ZFHX3, PIK3R1, CD44, MEF2C,
ZBTB20, ROBO1, KLF4, SERPINB8, PTP4A3, TGFBI, GJA1, LPP, NRP1, DUSP6, NDRG1, FNDC3B, PLPP3, IGFBP5, PCDHB16, RORA, FOS, JUN, LTBP1, PDE4B, FOXP1, ATXN1, VIM, SLC7A11, PBX1,
IGF1R, CDKN1A, EMP1, MAF, TGFBR3, SULF2, PALLD, ZFP36L1, SGK1, RUNX1, HOOK1, CCND1, TIMP3, NELL2, HHAT, PSD3, NOTCH2, SOX9, CDK6, ITGB8, PDE4D, VAV3, LPAR1, ETV1, DST,
PRNP, NAV2, MYOF, SOX4, CADM1, PLOD2, CYP1B1, FGFR1, CCND2, DAB2, IL6ST, ANXA1, PDGFC, BCL6, IGFBP3, FBN1, SASH1, BASP1, TXNIP, AKAP12, TRAF3, ZEB1, RGS2, LIFR, ETS1,
CTDSP2, MEIS1, BCL2, TGFB2, EPHA4, PHLDA1, ADGRL2, ID2, NR3C1, PCDH7, NRIP1, CHD6, CRIM1, PDPK1, MEIS2, PDGFRA, ITM2C, FLNB, MAFB, SATB1, CXCR4, NR2F2, ANXA2, ATP1B1, ITGA6,
AHR, SERPINE2, KLF6, MAML2, MYO10, JAG1, PRKCSH, TEAD1, TNC, RIN2, CREB5, PLXDC2, DOCK10, PRDM1, ADD3, TRIB2, ARL4C, NR4A2, SORL1, NT5E, HDAC9, PLK2, EXT1, SMIM29, CCN2,
CDH11, RHOB, SEMA3C, DPYSL2, DUSP12, ENC1, RUNX2, ATP2B4, RUNX1T1, DDIT4, PTGS2, KLF9, NIBAN1, FOSL2, CXCL10, ITPR1, TGFBR2, ID3, AUTS2, VEGFA, MBNL1, SOX5, ANGPT1, CXXC1, CLU,
EFNA5, HIF1A, MYC, DPYSL3, CXCL12, TLE4, PMEPA1, LAMC1, FAT1, EGFR, CALD1, EDNRB, TRIB1, GLIS3, NBEA, RBMS3, MTSS1, COL5A1, ANK3, PIGU, RAB31, MECOM, SPARC, RND3, DOCK4,
ARRDC3, SETBP1, KIAA1217, ITPR2, GLI3, ARHGEF3, GATD3, FRMD4A, SYNE1, SLIT2, TNS1, BNC2, FGFR2, UTRN, CDH2, MAP1B, INPP4B, TET2, APP, PLPPR3, EPAS1, LIMCH1, IRS1, DUSP4, COL4A1,
ENPP2, JARID2, POLR1G, MRTFA, TOX, CITED2, MARCKS, ST3GAL1, CDK14, COL1A2, TENT5A, CDC42EP3, HIVEP2, CAV1, SVIL, GSN, TNIK, MKI67, COL3A1, IRS2, WNT5A, ASAP1, FOXO1, CADPS2, FSTL1,
IER3, EPS8, MTUS1, C1D, PKN1, KCNMA1, METAP2, RAI14, VCAM1, SESN3, SDC4, SULF1, SMAD3, SEMA5A, LGALS3, BTG1, ADAMTS1, IGFBP4, COL5A2, CHD7, TLE1, SOCS3, TRIO, CELSR1, ZFP36L2,
ANTXR1, ATP2B1, ZNF462, GEM, FYN, CEMIP2, PTPRD, INHBA, GATA3, EBF1, CBLB, RBMS1, KCTD12, DNPEP, NAV1, PFKFB3, CELF2, FAT4, CTSC, CNTN1, SEMA3A, NCAM1, CHST11
